Gene list: GOBP_REGULATION_OF_ANTIMICROBIAL_PEPTIDE_PRODUCTION
Species: Mus musculus
Database: MSigDB 2026.2.Mm, GO biological process
Description: regulation of antimicrobial peptide production
Exact source: GO:0002784

Members (8):
Evpl, Il17a, Il17f, Ivl, Klk7, Nod2, Pgc, Ppl
